SAP30 K562 hg19
Homo sapiens, Enrichr library ENCODE TF ChIP-seq 2015

Set type: target genes near binding peaks of a transcription factor in ChIP experiments
Resource: http://genome.ucsc.edu/ENCODE/downloads.html

Genes (2000):
AAK1, AAR2, AARSD1, AASDHPPT, ABHD1, ABHD13, ABTB1, ACAD11, ACAD8, ACAD9, ACBD7, ACD, ACIN1, ACLY, ACO2, ACSL6, ACTL6B, ACTR5, ACVR1, ACY3, ADAM15, ADAM17, ADAMTSL5, ADCY10, ADD1,
ADGB, ADGRE1, ADIPOR2, ADISSP, ADTRP, AFG3L1P, AFMID, AFTPH, AGBL5, AGGF1, AGL, AGO3, AGPAT5, AGPS, AGT, AHI1, AHI1-DT, AIFM1, AIMP2, AIP, AK1, AKAP14, ALG2, ALKBH1, AMACR,
AMER1, AMZ2P1, ANAPC1, ANAPC13, ANGPTL5, ANKRD26, ANKRD26P1, ANKRD35, ANKRD36B, ANKRD49, ANKRD50, ANKRD63, ANKS3, ANO3, ANO9, ANXA2, AP1AR, AP1M1, AP1S1, AP1S2, AP3B1, AP3S1, AP5M1, AP5S1, AP5Z1,
APEX2, APMAP, APOBEC2, APOBEC3B, APOBEC3H, APOLD1, APOOL, ARAP1, ARFIP1, ARFIP2, ARG2, ARHGAP10, ARHGAP11A, ARHGAP45, ARID2, ARID3B, ARL16, ARL2, ARL2-SNX15, ARL3, ARL5B, ARL6, ARMC3, ARMC6, ARPC4,
ARPC4-TTLL3, ARTN, ASAP2, ASCC1, ASF1B, ASH2L, ASIC1, ASPH, ASRGL1, ASTE1, ATAD1, ATAD3A, ATAD3B, ATF3, ATG101, ATG16L2, ATG4A, ATOX1, ATP10D, ATP1B1, ATP6V1E1, ATP6V1G2, ATP7A, ATR, AUH,
AUNIP, AUP1, AVL9, AVPI1, B3GALNT2, B3GALT4, B9D1, B9D2, BACH2, BAG4, BAHCC1, BAK1, BANF1, BBOF1, BBS10, BBS4, BBS9, BCAS3, BCAT2, BCCIP, BCL10, BCL7A, BCS1L, BIN1, BIRC3,
BLTP2, BMI1, BOD1L1, BORCS5, BPHL, BPNT1, BRF1, BRF2, BRICD5, BRWD1, BTBD10, BTBD7, BTBD8, BTD, BTF3, BTK, BUB1, BUD13, C11orf52, C12orf60, C14orf119, C17orf75, C18ORF21, C19orf25, C1D,
C1orf105, C1orf159, C1orf162, C1QTNF3, C20orf203, C22orf23, C2orf15, C2orf68, C3, C3AR1, C3orf80, C6orf120, C7orf33, C8G, C8orf82, C9orf85, CA11, CA8, CALCOCO1, CAMSAP1, CAND2, CAP1, CAPN10, CAPRIN2, CAPSL,
CARD10, CARD8, CASC3, CASKIN1, CASP8AP2, CBX7, CC2D1B, CCDC134, CCDC137, CCDC15, CCDC159, CCDC167, CCDC180, CCDC191, CCDC24, CCDC34, CCDC40, CCDC57, CCDC61, CCDC82, CCDC87, CCDC89, CCDC9, CCDC9B, CCRL2,
CCS, CCSER2, CCT4, CCT5, CCT6A2P, CCT6B, CCZ1B, CD164L2, CD2BP2, CD33, CD69, CD83, CDC23, CDC25C, CDC26, CDC37, CDCA5, CDCP1, CDH15, CDHR3, CDHR4, CDIN1, CDK11A, CDK11B, CDK19,
CDK20, CDK7, CDKL3, CDKL5, CDKN2D, CEBPZ, CELF6, CENATAC, CENPH, CENPK, CEP131, CEP170B, CEP290, CEP41, CEP55, CEP57, CEP57L1, CEP83, CEP89, CERS5, CES3, CFAP20DC, CFAP210, CFAP45, CFAP61,
CFAP68, CFAP73, CFH, CFLAR, CGGBP1, CHAC1, CHAC2, CHCHD1, CHCHD5, CHD4, CHFR, CHKB, CHKB-CPT1B, CHMP2B, CHMP4C, CHMP6, CHRAC1, CHSY1, CHTF8, CIAPIN1, CIB1, CIBAR1-DT, CIMIP5, CIMIP6, CIRSR,
CIT, CITED1, CITED4, CKAP2L, CLCN3, CLDN14, CLHC1, CLIP1, CLN3, CLP1, CLPTM1L, CLU, CLUHP3, CMC1, CMSS1, CNEP1R1, CNN1, CNOT10, CNOT6L, CNOT7, CNOT8, CNPY4, CNTF, CNTNAP1, COA1,
COA7, COL4A5, COMMD2, COMMD3, COMMD3-BMI1, COMMD8, COPB2, COPE, COPRS, COPS5, COPS9, COPZ1, COQ10B, COQ5, COQ9, CORO1B, COX11, COX17, COX4I1, COXFA4, COXFA4L2, CPA4, CPEB4, CPQ, CPSF2,
CPSF4, CPSF7, CRB2, CREB1, CREB3, CREB3L4, CREBRF, CRELD1, CRIPAK, CRISP1, CRYBB2P1, CSAD, CSAG1, CSF1, CSGALNACT2, CSNK1G3, CSNK2A1, CSPG5, CSTF2, CSTF2T, CSTPP1, CTH, CTNNAL1, CTNNB1, CTNNBIP1,
CTSF, CTSL, CUTC, CWC15, CWF19L1, CXCL3, CXXC1P1, CYB5B, CYB5D1, CYBC1, CYP1B1-AS1, CYP46A1, CYP4V2, DAPK3, DAZAP2, DBI, DBNDD1, DCAF15, DCAF4, DCAKD, DCDC1, DCLRE1C, DCP1B, DCTN5, DCTPP1,
DCUN1D3, DCUN1D5, DDX17, DDX23, DDX50, DDX51, DDX54, DDX60L, DEAF1, DENND1B, DENND6B, DEPDC1B, DHDDS, DHRS1, DHRS3, DHX35, DHX36, DHX38, DHX57, DIAPH3, DIRAS1, DISP2, DISP3, DKFZP434A062, DNAAF11,
DNAAF3, DNAAF8, DNAH9, DNAI4, DNAJB5, DNAJC13, DNAJC17, DNAJC21, DNAJC22, DNAJC24, DNAJC3, DNALI1, DNASE2, DNLZ, DNMT3A, DNPH1, DOCK7, DOCK8, DOLK, DPEP1, DPF1, DPP7, DPY19L3, DRAM2, DRC5,
DRC9, DRG2, DSCR4, DSCR8, DSN1, DTYMK, DUSP10, DUSP14, DUSP18, DUSP26, DUSP5, DUSP9, DYNC2H1, DYNLRB2, DYRK3, DYSF, DZIP1L, E2F6, E2F8, EBF1, EBLN3P, EBP, ECHDC3, ECHS1, ECM1,
EDEM3, EDF1, EEF1A2, EEF1AKMT2, EEF1B2, EEF1D, EEF1G, EFCAB7, EFHB, EFNA1, EGLN2, EIF1AD, EIF2AK3, EIF2B1, EIF2B2, EIF3E, EIF3H, EIF3J, EIF4E2, EIF4EBP3, EIF4ENIF1, EIF5A2, EIF6, ELK1, ELL3,
ELMOD3, ELOB, ELOF1, ELP1, EMC1, EMC2, EMC7, EMID1, EML5, ENDOV, ENO1-AS1, ENTPD3-AS1, ENY2, EOGT, EPB41L5, EPC1, EPHX2, ERAL1, ERCC1, ERCC4, ERCC6L, EREG, ERGIC3, ERLN, ERRFI1,
ERVFRD-1, ESPN, ESR2, EVI5L, EXD2, EXO1, EXOC3, EXOC5, EXOC8, EXOSC1, EXOSC4, EXOSC7, EYA1, F5, FAHD2B, FAM110D, FAM114A2, FAM117B, FAM151B, FAM168B, FAM169BP, FAM171A2, FAM185A, FAM3A, FAM50A,
FAM76A, FAM86DP, FAM86HP, FAM90A1, FAM91A1, FARSB, FAT1, FAU, FBF1, FBXL8, FBXO11, FBXO30, FBXO38, FBXO48, FGFR1OP2, FIMP1, FLJ30679, FLJ34208, FLJ36000, FLJ36777, FLJ40852, FLJ41941, FLYWCH2, FMNL2, FMNL3,
FNBP4, FOXJ1, FOXRED2, FRAT1, FREY1, FRMD4A, FSBP, FST, FTO, FTSJ1, FUBP3, FUT3, FUZ, FXYD4, FZD9, G3BP1, G6PC2, GAB1, GAB2, GABARAP, GABARAPL1, GAD1, GAL, GALK2, GANC,
GAPDH, GARIN5A, GAS2L1, GATAD2A, GATB, GATC, GATD3, GCAT, GCC2, GCDH, GDAP2, GDPD3, GEMIN2, GFM2, GFPT1, GGH, GHITM, GHRH, GHRL, GIMAP5, GINS1, GINS2, GLIPR2, GLOD4, GLRA4,
GLYATL3, GLYCTK, GMDS, GMPPB, GMPR, GNAO1-AS1, GNPDA2, GNPTAB, GNRHR2, GOLGA2, GOLGA5, GOLGB1, GOLT1B, GORAB, GOSR1, GOSR2, GOT1L1, GPATCH11, GPD1, GPR160, GPR22, GPR68, GPRASP3, GPRC5A, GPT,
GPX6, GPX8, GRPEL1, GSTCD, GSTM4, GSTZ1, GTF2F1, GTF2H1, GTF2H2C, GTF2H2C_2, GTF3C5, GUSBP1, GUSBP4, GYG1, GYPE, H1-10, H1-10-AS1, H2AC17, H2AC20, H2AC6, H2BC1, H4C9, HACE1, HACL1, HARS1,
HARS2, HASPIN, HBP1, HCFC1, HCFC2, HCG11, HCN3, HDAC1, HDAC5, HDLBP, HEATR1, HECTD2, HELLS, HEMGN, HGS, HIF1AN, HIGD2A, HIGD2B, HIP1, HIRIP3, HKDC1, HLCS, HLF, HMGB3, HMGCR,
HMGXB3, HNF4G, HNRNPA0, HNRNPH1, HOXB2, HP1BP3, HPS1, HPS6, HRK, HSF1, HSP90B1, HSPA8, HYKK, IBA57, ICA1, ICAM5, IDH3A, IDUA, IFI16, IFI6, IFIH1, IFIT3, IFIT5, IFITM3, IFT20,
IFT38, IFT56, IFT70A, IFT74, IGF2BP3, IGHMBP2, IGSF3, IL10RA, IL17REL, IL1R1, IL4I1, IL5RA, IL6R, ILRUN, INKA2, INO80D, INTS13, INTS15, IPMK, IRAK1, IREB2, IRF3, IRS2, ISY1, ISY1-RAB43,
ITGB1BP1, ITIH4, ITPKA, ITPR1, IWS1, JADE2, JOSD2, JUNB, KANK2, KATNAL1, KCNN1, KCTD13, KCTD5, KCTD9, KDM1B, KIAA0319, KIAA0513, KIAA0825, KIAA1191, KIAA1328, KIAA1586, KIAA1958, KIF14, KIF18B, KLC4,
KLHDC1, KLHDC3, KLHL2, KLHL23, KLHL5, KMT5A, KNL1, KPTN, KRCC1, KRT10, KRT15, KRT86, KRTAP19-8, KRTAP22-2, KRTAP23-1, KRTAP6-1, KYAT3, LAMTOR4, LANCL3, LASP1, LATS2, LCA5, LCMT1, LDAH, LDB1,
LDHD, LENG1, LEPROTL1, LHFPL5, LIAS, LIG4, LIMA1, LIN52, LINC00189, LINC00222, LINC00304, LINC00310, LINC00312, LINC00317, LINC00339, LINC00482, LINC00526, LINC01433, LINC01446, LINC01547, LIPT1, LIX1, LLPH, LMBRD2, LMO2,
LMOD1, LNX1, LOC100128292, LOC100129550, LOC100130581, LOC100130691, LOC100130987, LOC100131047, LOC100132352, LOC100132707, LOC100144603, LOC100271836, LOC100272217, LOC100287015, LOC100289341, LOC100289495, LOC100289509, LOC100294362, LOC100499484, LOC100505681, LOC100506023, LOC100506190, LOC100506305, LOC100506368, LOC100506686,
LOC100506733, LOC100506874, LOC100506930, LOC100507240, LOC100507462, LOC100507577, LOC144486, LOC148145, LOC148189, LOC148696, LOC149837, LOC152217, LOC1720, LOC254128, LOC283922, LOC284385, LOC284440, LOC284576, LOC284751, LOC284798, LOC284801, LOC285456, LOC340544, LOC344967, LOC375190,
LOC387647, LOC387723, LOC388553, LOC389765, LOC391322, LOC400027, LOC401397, LOC642852, LOC643037, LOC643339, LOC645513, LOC647323, LOC728323, LOC728613, LOC728739, LOC729156, LOC729506, LOC730101, LOC730227, LOC731223, LOC731275, LOC84856, LOC92249, LOH12CR2, LOXL3,
LPAR5, LPCAT4, LPIN3, LRCH3, LRG1, LRGUK, LRRC14, LRRC25, LRRC46, LRRC56, LRRC71, LSM14B, LSM7, LSR, LURAP1, LXN, LYPLAL1, LYRM1, LYRM2, LYSET, LYSMD1, LYSMD3, LYZ, MAGEA12, MAGEF1,
MAGI3, MAGOHB, MAJIN, MAML2, MANEAL, MANSC4, MAP1S, MAP2K2, MAP3K11, MAP3K14, MAP3K7, MAP4K2, MAP4K5, MAPK8, MAPKBP1, MARCHF7, MBTPS1, MC3R, MCAT, MCEE, MCFD2, MCIDAS, MCM2, MCMBP, MCPH1,
MCRS1, MDGA1, MEAK7, MED18, MED28, MEIS1, MEP1B, METTL13, METTL14, METTL16, METTL18, METTL21A, MFSD11, MGAT1, MGRN1, MGST1, MICAL1, MID1IP1, MIDEAS, MIER1, MIF4GD, MIMS1, MIPOL1, MIR1181, MIR1204,
MIR1207, MIR1246, MIR1296, MIR146B, MIR147A, MIR154, MIR19B2, MIR20B, MIR210HG, MIR3650, MIR3652, MIR378D1, MIR3936HG, MIR4276, MIR4309, MIR4423, MIR4492, MIR451A, MIR4646, MIR4651, MIR4690, MIR4706, MIR4736, MIR4754, MIR563,
MIR593, MIR661, MIR718, MIR764, MIRLET7BHG, MISO1, MMUT, MNS1, MOAP1, MOB3A, MOCOS, MORN2, MOSPD2, MPHOSPH10, MPHOSPH6, MPP7, MPV17, MPZL1, MPZL3, MRE11, MREG, MRI1, MRM3, MRNIP, MROH8,
MRPL10, MRPL21, MRPL22, MRPL30, MRPL32, MRPL37, MRPL39, MRPL43, MRPL44, MRPL49, MRPS16, MRPS27, MRPS31, MRPS7, MRTO4, MSI2, MT1L, MT2A, MTERF4, MTF1, MTFR1, MTG2, MTHFSD, MTMR2, MTRF1L,
MUC12, MVB12A, MX1, MXD4, MXRA7, MYBPC1, MYL12B, MYL6, MYL6B, MYLK3, MYO16, MYO5B, MYO6, MYO9A, MYO9B, MYORG, N4BP3, NAA15, NAA38, NAALADL2, NABP1, NACC1, NAT14, NAT8B, NAXE,
NBEAL1, NBEAL2, NBR2, NCAPD3, NCAPG2, NCBP2, NCKIPSD, NCLN, NCOA2, NCSTN, NDN, NDUFA13, NDUFA3, NDUFAB1, NDUFAF1, NDUFAF4, NDUFAF7, NDUFB11, NDUFB5, NDUFB8, NDUFB9, NDUFS5, NEAT1, NECAB3, NEDD1,
NEK10, NEK11, NEK9, NEMP2, NEU1, NEUROD4, NFKBIL1, NFKBIZ, NFS1, NFYB, NGDN, NGRN, NIBAN2, NIF3L1, NIPAL3, NIPSNAP2, NIT1, NKAPD1, NLK, NOL7, NOP10, NOP14-AS1, NOS1AP, NOS3, NOTCH1,
NOTCH2NLA, NPHP1, NPM3, NQO1, NR1H2, NR1H4, NR2F1, NR2F2, NRSN2, NSDHL, NSG2, NSL1, NSMCE1, NSRP1, NSUN3, NT5C3A, NT5DC3, NTAN1, NTRK1, NUB1, NUBP1, NUBPL, NUCLEOLIN, NUDT12, NUDT17,
NUDT22, NUDT6, NUFIP1, NUP107, NUP188, NUP37, NUP88, NUPR1, NUTF2, NVL, NXF1, NXPH1, OAF, OAS1, OASL, OAT, ODC1, OFD1, OLA1, OPHN1, OPTN, OR10H2, OR4A16, OR4D10, OR51A7,
OR51B5, OR51F1, OR51I1, OR56A3, OR6M1, ORC1, ORC3, ORC4, OSBPL6, OST4, OSTCP1, OXR1, P2RY8, P4HA3, PABIR2, PACRGL, PACS1, PACS2, PACSIN2, PAH, PAK1, PAK1IP1, PALB2, PALS1, PAN2,
PANK1, PANX1, PAPOLA, PAQR3, PAQR8, PARD3, PARK7, PARP2, PATZ1, PBXIP1, PCBD2, PCBP3, PCDHB7, PCSK7, PCYT1A, PDCD6, PDHB, PDSS1, PDSS2, PDZD2, PEAK1, PELI2, PEMT, PES1, PEX11B,
PEX11G, PEX13, PEX26, PEX5, PFDN2, PGAM5, PGM2L1, PGS1, PHB1, PHF21A, PHF2P1, PHKG2, PHOSPHO2, PHOSPHO2-KLHL23, PHTF1, PIAS2, PIBF1, PICK1, PIGA, PIGX, PIK3CG, PILRB, PIP4P1, PIR, PITHD1,
PLA2G15, PLAA, PLAU, PLBD1, PLCB3, PLCG1, PLD2, PLEKHA6, PLEKHJ1, PLEKHM2, PLGRKT, PLK3, PLLP, PLOD1, PLOD3, PLSCR3, PMS2, PMS2P4, PMS2P5, PNKD, POGLUT1, POLA1, POLD2, POLDIP2, POLE,
POLG, POLM, POLQ, POLR1C, POLR1H, POLR2A, POLR2F, POLR2I, POLR2J, POLR2K, POLR2M, POLR3C, POLR3G, POLR3K, POM121, POM121C, POMP, POMT2, POP1, POP4, POU5F1B, POU6F2, PPFIBP1, PPIB, PPM1B,
PPOX, PPP1R14B, PPP1R16B, PPP1R21, PPP1R3D, PPP2R3B, PPP2R5B, PPP4C, PPP4R2, PPP5C, PPWD1, PRDM1, PRDX5, PRG3, PRICKLE1, PRICKLE3, PRKACB, PRKRIP1, PRL, PRMT5, PRMT9, PROS1, PRPF19, PRPF40A, PRR11,
PRR5-ARHGAP8, PRSS8, PRTFDC1, PRTG, PSD4, PSIP1, PSMA3, PSMC4, PSMD10, PSMD13, PSME1, PSME3, PSMG1, PSORS1C2, PSRC1, PTAR1, PTCD2, PTCH2, PTGR2, PTPN18, PTPN6, PTPRN, PTRH1, PURB, PURPL,
PUS3, PWP1, PYCR1, PYGL, QARS, QKI, QNG1, QPCTL, QRSL1, QSOX1, QTMAN, RAB25, RAB27A, RAB30, RAB31, RAB39A, RAB3A, RAB3GAP2, RABGEF1, RABGGTA, RABL2A, RABL2B, RAD1, RAD21-AS1, RAD9A,
RAI14, RAN, RANBP6, RAPH1, RARA, RARS2, RASA2, RASAL2, RASGEF1B, RASGRP4, RASSF1, RASSF7, RB1, RBBP4, RBBP5, RBFA, RBM10, RBM34, RBM8A, RBMXL1, RBPJL, RCHY1, RCOR1, RCOR3, RELA,
RELN, REM2, REN, RETSAT, REV3L, RFK, RFT1, RGL1, RGS2, RHBDF2, RIMOC1, RIMS3, RING1, RLN3, RMC1, RMDN2, RNASE1, RNASEH1-DT, RNASET2, RNF121, RNF123, RNF125, RNF166, RNF167, RNF34,
RNU11, RNU12, RNU6ATAC, RO60, ROMO1, ROPN1L, RP1-177G6.2, RPA1, RPL26, RPL30, RPL34, RPL36A, RPL36A-HNRNPH2, RPL39L, RPL4, RPL9, RPP38-DT, RPRD1B, RPS16, RPS27, RPS6KA5, RPUSD1, RRAGC, RRP9, RSPH3,
RSPH4A, RSRC2, RSU1, RTF1, RTF2, RTN4IP1, RTP2, RTTN, RUNDC1, RUNDC3A, RWDD2A, RXFP4, S100A13, S100Z, SAFB2, SAMM50, SAMTOR, SCAMP2, SCARNA15, SCG2, SCN9A, SCRIB, SCRN3, SDC1, SDHAP3,
SEC22C, SEC23A, SEC24A, SEC24C, SELENBP1, SELENOF, SELENOS, SEMA4B, SEPSECS, SEPTIN7P9, SERAC1, SERPINA10, SERPINF1, SETD6, SETD7, SF1, SF3B2, SFT2D1, SFT2D2, SGO1, SGPL1, SHC1, SHISA4, SIRT2, SKA2,
SKA3, SKP1, SLAMF7, SLBP, SLC10A7, SLC12A2-DT, SLC12A9, SLC16A4, SLC19A1, SLC25A14, SLC25A19, SLC25A29, SLC25A39, SLC25A42, SLC25A46, SLC25A51, SLC26A2, SLC26A6, SLC2A6, SLC35A2, SLC35A4, SLC35B3, SLC35D2, SLC35E1, SLC35H1,
SLC38A12, SLC38A9, SLC39A1, SLC41A1, SLC43A2, SLC45A4, SLC5A5, SLC71A1, SLC71A2, SLC71A3P, SLC7A5P2, SLC7A6, SLC9A2, SLC9A5, SLF1, SLX4, SMARCD1, SMDT1, SMG7-AS1, SMIM10, SMIM13, SMIM15, SMIM26, SMPD3, SMURF2,
SNAI3, SNAI3-AS1, SNAPC5, SNAPIN, SNF8, SNORA10, SNORA24, SNORA4, SNORA50C, SNORA65, SNORA74B, SNORD113-4, SNORD114-17, SNORD116-1, SNORD116-22, SNORD116-25, SNORD117, SNORD12B, SNORD18A, SNORD1A, SNORD25, SNORD32A, SNORD43, SNORD68, SNORD87,
SNX1, SNX11, SNX27, SNX30, SNX8, SNX9, SOCS4, SOCS5, SOHLH2, SOS2, SPAG17, SPAG5, SPAG5-AS1, SPARCL1, SPATA25, SPATS2, SPHK1, SPIDR, SPIN2B, SPMIP4, SPOCD1, SPOCK2, SPPL2B, SPRED1, SPRED3,
SPRY1, SPRYD3, SREBF1, SREK1IP1, SRRM1, SRRM3, SSBP3, SSMEM1, SSR4, SSUH2, ST3GAL3, STAG3L2, STAM, STARD10, STEAP1, STK11IP, STK40, STON1, STOX1, STRIP1, STT3A, STX4, STX5, STX8, STXBP3,
STXBP5L, SUCNR1, SUGP2, SUGT1, SULT1C2, SULT6B1, SUOX, SUPV3L1, SURF1, SURF2, SURF6, SVOP, SYCE2, SYDE2, SYN1, SYNC, SYNJ2, SYP, SYT11, SYVN1, TAB2, TACO1, TADA2B, TAF13, TAF1A,
TAF2, TAF3, TAOK3, TAPBPL, TAPT1-AS1, TARBP1, TAS2R3, TASOR, TATDN1, TATDN3, TBC1D10A, TBC1D22A, TBC1D23, TBC1D24, TBC1D9B, TBCCD1, TBCE, TBXA2R, TCEA1, TCEAL9, TCEANC2, TCF7, TCP11L2, TDG, TEAD1,
TECPR1, TECPR2, TEDC2, TEN1, TEN1-CDK3, TEP1, TERF1, TESK1, TEX22, TEX264, TEX30, TEX9, TFAM, TFB1M, TFIP11, TFPI, TFR2, TGFBR1, TGM5, THAP2, THAP6, THNSL1, THOC5, THOC7, THRAP3,
TICAM2, TIGAR, TIGD1, TIGD7, TIMM10, TIMM10B, TIMM29, TIMM44, TIMP1, TLE4, TLE6, TLNRD1, TM7SF3, TM9SF2, TMA7, TMCC1, TMCO1, TMEM106B, TMEM11, TMEM126A, TMEM138, TMEM145, TMEM14A, TMEM150A, TMEM18,
TMEM209, TMEM230, TMEM232, TMEM248, TMEM25, TMEM253, TMEM39A, TMEM52, TMEM67, TMEM74, TMEM80, TMEM87B, TMEM9B, TMOD1, TMOD2, TMPRSS11F, TMTC3, TMUB2, TMX2, TMX2-CTNND1, TMX3, TNFAIP1, TOM1L1, TOP3A, TOPBP1,
TOR1A, TP53, TP53I3, TP53INP2, TPGS1, TPGS2, TPH2, TPPP3, TPR, TPRG1L, TPRN, TPT1, TRAF3, TRAPPC2L, TRIAP1, TRIM13, TRIM15, TRIM25, TRIM38, TRIM45, TRIM59, TRIM63, TRIP12, TRIP4, TRMT61B,
TSC2, TSLIG2, TSN, TSPAN4, TSPYL2, TSR2, TTC23L, TTC3, TTC8, TTLL7, TTPAL, TUBG1, TUFM, TULP2, TWNK, TXNL4A, TXNRD1, TYK2, TYW1, TYW3, TYW5, U2AF1L4, U2SURP, UAP1L1, UBA52,
UBAP1, UBAP2, UBE2D3, UBE2D4, UBE2E1, UBE2W, UBE2Z, UBE3D, UBL4B, UBLCP1, UBN2, UBR1, UBTD1, UCKL1, UFM1, UGDH, ULBP1, ULBP2, ULK1, ULK3, ULK4, UNC50, UNC93B1, UPP1, UPP2,
UPRT, UQCR11, UQCRC2, URB1-DT, USE1, USP10, USP12, USP19, USP31, USP48, USP50, USP53, USP6NL, UTP18, UTP4, UXT, VAMP1, VCF1, VCPKMT, VDR, VEGFB, VIRMA, VPS13C, VPS25, VPS26C,
VPS37A, VPS37C, VPS4B, VPS50, VPS54, VPS9D1, VRK3, VSIR, VWA1, VWA8, WAPL, WASF2, WASH2P, WASHC2A, WASHC2C, WASHC2EP, WBP11, WBP2, WDHD1, WDR24, WDR3, WDR33, WDR37, WDR38, WDR45,
WDR54, WDR5B, WDR62, WDR75, WDR97, WHAMMP3, WIPF2, WIZ, WSCD2, WWP1, XAB2, XPO4, XRCC3, XRCC5, YAE1, YJU2, ZAN, ZBBX, ZBED11, ZBED5, ZBED8, ZBTB10, ZBTB25, ZBTB3, ZBTB39,
ZBTB7A, ZC3H10, ZC3H18, ZCCHC14, ZCCHC24, ZCCHC7, ZDHHC18, ZDHHC3, ZDHHC4, ZFC3H1, ZFP36L1, ZFP62, ZFR, ZFX, ZFYVE26, ZGRF1, ZMAT5, ZMPSTE24, ZMYM1, ZMYM5, ZNF142, ZNF213, ZNF226, ZNF230, ZNF248,
ZNF250, ZNF257, ZNF263, ZNF264, ZNF275, ZNF276, ZNF281, ZNF283, ZNF284, ZNF292, ZNF300, ZNF32, ZNF322, ZNF324, ZNF324B, ZNF33B, ZNF346, ZNF347, ZNF350, ZNF354A, ZNF41, ZNF417, ZNF449, ZNF45, ZNF451,
ZNF460, ZNF467, ZNF484, ZNF513, ZNF517, ZNF525, ZNF528, ZNF544, ZNF554, ZNF564, ZNF565, ZNF577, ZNF582, ZNF585B, ZNF589, ZNF592, ZNF594, ZNF600, ZNF614, ZNF615, ZNF628, ZNF691, ZNF7, ZNF700, ZNF702P,
ZNF703, ZNF709, ZNF75A, ZNF76, ZNF764, ZNF77, ZNF776, ZNF783, ZNF785, ZNF790, ZNF793, ZNF815P, ZNF83, ZNF830, ZNF84, ZNF843, ZNF846, ZNF880, ZNG1C, ZNG1E, ZNHIT1, ZRSR2, ZSCAN21, ZSCAN25, ZSWIM3
